# Diamond-Blackfan anemia 11

Organism: Homo sapiens
Source: GenCC gene-disease validity submissions

Genes (1):
- RPL26 (ribosomal protein L26): limited (autosomal dominant, Ambry Genetics); moderate (autosomal dominant, Ambry Genetics); strong (autosomal dominant, Labcorp Genetics (formerly Invitae)) PMID:22431104; strong (autosomal dominant, PanelApp Australia) PMID:22431104 PMID:39268718; 1 more

Identifier: MONDO:0013964
